Pyoderma gangrenosum
Homo sapiens, Enrichr library Rare Diseases GeneRIF Gene Lists

Set type: genes associated with a disease
Resource: https://www.ncbi.nlm.nih.gov/gene/about-generif

Genes (13):
- CTSL (cathepsin L)
- CXCL8 (C-X-C motif chemokine ligand 8)
- ITGB2 (integrin subunit beta 2)
- MEFV (MEFV innate immunity regulator, pyrin)
- MMP9 (matrix metallopeptidase 9)
- MPO (myeloperoxidase)
- MVK (mevalonate kinase)
- NLRP3 (NLR family pyrin domain containing 3)
- PSTPIP1 (proline-serine-threonine phosphatase interacting protein 1)
- PTPN6 (protein tyrosine phosphatase non-receptor type 6)
- RAG1 (recombination activating 1)
- SERPINB13 (serpin family B member 13)
- TRAF3IP2 (TRAF3 interacting protein 2)
